# positive regulation of receptor clustering

Organism: Rattus norvegicus
Source: Gene Ontology annotations
Aspect: biological process
Evidence codes: IEA electronic annotation; ISO sequence orthology; ISS sequence or structural similarity

Any process that activates or increases the frequency, rate or extent of receptor clustering.

Genes annotated directly (2):
- Cd81 (Cd81 molecule): involved in, ISS; ISO
- Tnfaip6 (TNF alpha induced protein 6): involved in, IEA; ISO

Further genes annotated to more specific terms (17):
- Git1 (GIT ArfGAP 1)
- Ssh1 (slingshot protein phosphatase 1)
- Dlg4 (discs large MAGUK scaffold protein 4)
- Ptn (pleiotrophin)
- Agrn (agrin)
- Zdhhc2 (zDHHC palmitoyltransferase 2)
- Lrp4 (LDL receptor related protein 4)
- Pick1 (protein interacting with PRKCA 1)
- Snx27 (sorting nexin 27)
- Mesd (mesoderm development LRP chaperone)
- Nsf (N-ethylmaleimide sensitive factor, vesicle fusing ATPase)
- Lamc1 (laminin subunit gamma 1)
- Musk (muscle associated receptor tyrosine kinase)
- Ppfia1 (PPFI scaffold protein A1)
- Lamb1 (laminin subunit beta 1)
- Dag1 (dystroglycan 1)
- Lama1 (laminin subunit alpha 1)

Identifier: GO:1903911
Synonyms: up regulation of receptor clustering; up-regulation of receptor clustering; upregulation of receptor clustering
Parent terms: is a regulation of receptor clustering; is a positive regulation of protein localization to membrane
Regulates: positively regulates receptor clustering
Child terms with annotated genes: positive regulation of skeletal muscle acetylcholine-gated channel clustering (9); positive regulation of AMPA glutamate receptor clustering (8)
